Organism: Rattus norvegicus
Source: miEAA, KEGG mature

microRNAs (15):
rno-let-7a-5p, rno-miR-1-3p, rno-miR-133a-5p, rno-miR-139-5p, rno-miR-141-3p, rno-miR-150-5p, rno-miR-155-5p, rno-miR-181a-5p, rno-miR-181d-3p, rno-miR-290, rno-miR-29a-3p, rno-miR-30a-5p, rno-miR-30e-5p, rno-miR-342-3p, rno-miR-499-5p

microRNA set: cGMP-PKG signaling pathway
